Organism: Homo sapiens
Source: CellMarker 2.0
Tissue: Ovary
Condition: Ovarian Cancer

Marker genes (3):
- CD3D (CD3 delta subunit of T-cell receptor complex): experiment (PMID 32193378)
- CD4 (CD4 molecule): experiment (PMID 32193378)
- FOXP3 (forkhead box P3): experiment (PMID 32193378)

Cell type: Regulatory T(Treg) cell, Ovary, Ovarian Cancer
Cell Ontology: CL:0000815
Papers: Immunogenomic profiling determines responses to combined PARP and PD-1 inhibition in ovarian cancer. Nature communications 2020 (PMID 32193378)
